Disease: lymphoproliferative syndrome
Species: Homo sapiens
Database: Rat Genome Database disease ontology annotations
Description: A primary immunodeficiency disease characterized by immune dysregulation typically after viral infection, usually associated with Epstein-Barr viral infection.
Identifier: DOID:0060704
Synonyms: combined immunodeficiency due to ITK deficiency; Duncan's syndrome; Duncan disease; EBVS; Epstein Barr Virus Induced Lymphoproliferative Disease In Males; Epstein Barr Virus Infection, Familial Fatal
Parent terms: is a primary immunodeficiency disease; is a lymphatic system disease; is a Immunoproliferative Disorders
Child terms with annotated genes: lymphoma (1786); X-linked lymphoproliferative syndrome 1 (1); X-linked lymphoproliferative syndrome 2 (1); lymphoproliferative syndrome 1 (1); lymphoproliferative syndrome 2 (2); lymphoplasmacytic lymphoma (7); X-linked immunodeficiency with magnesium defect, Epstein-Barr virus infection, and neoplasia (1); Castleman disease (8); sarcoidosis (65); agammaglobulinemia (56); plasmacytoma (6); autoimmune lymphoproliferative syndrome (9); infectious mononucleosis (8); Granuloma (32); Macrophage Activation Syndrome (3); Tumor Lysis Syndrome (1); Immunoblastic Lymphadenopathy (4); Lymphangiomyoma (19); NATURAL KILLER CELL ENTEROPATHY (13); Lymphoproliferative Syndrome 3 (1); multiple myeloma (168)
Further genes annotated only to more specific terms: 1890
Evidence codes: EXP inferred from experiment; IAGP association of genotype and phenotype; IEP expression pattern; ISO sequence orthology

Genes annotated directly (19):
- B2M (beta-2-microglobulin): IEP PMID:9067691; ISO PMID:16282467
- CCL22 (C-C motif chemokine ligand 22): EXP from CTD PMID:35534561
- CTLA4 (cytotoxic T-lymphocyte associated protein 4): IAGP from ClinVar PMID:25741868
- FAS (Fas cell surface death receptor): IAGP from ClinVar PMID:18948840; IAGP from ClinVar PMID:25741868; ISO PMID:15148335 | susceptibility, IAGP PMID:7539157
- FLT3 (fms related receptor tyrosine kinase 3): ISO PMID:15718420
- IFNG (interferon gamma): EXP from CTD PMID:22617429
- IL17A (interleukin 17A): EXP from CTD PMID:22617429
- KIR3DS1 (killer cell immunoglobulin like receptor, three Ig domains and short cytoplasmic tail 1): susceptibility, IAGP PMID:25700262
- KLRK1 (killer cell lectin like receptor K1): disease progression, IEP PMID:22105417
- NCR1 (natural cytotoxicity triggering receptor 1): disease progression, IEP PMID:22105417
- PIK3CD (phosphatidylinositol-4,5-bisphosphate 3-kinase catalytic subunit delta): IAGP from ClinVar PMID:24165795
- PLAA (phospholipase A2 activating protein): IAGP from ClinVar PMID:16199547
- SH2D1A (SH2 domain containing 1A): EXP from CTD PMID:10229804; IAGP from ClinVar PMID:10898506; IAGP from ClinVar PMID:11049992; 3 more
- SLC11A1 (solute carrier family 11 member 1): IAGP PMID:16734634
- STAT3 (signal transducer and activator of transcription 3): IAGP PMID:22859607
- TAP2 (transporter 2, ATP binding cassette subfamily B member): susceptibility, IAGP PMID:10560675
- TBCE (tubulin folding cofactor E): IAGP from ClinVar PMID:16199547
- UNG (uracil DNA glycosylase): IAGP from ClinVar PMID:25741868
- XIAP (X-linked inhibitor of apoptosis): EXP from CTD
